# GOCC_SNO_S_RNA_CONTAINING_RIBONUCLEOPROTEIN_COMPLEX

Organism: Mus musculus
Source: MSigDB 2026.2.Mm, GO cellular component

sno(s)RNA-containing ribonucleoprotein complex

Members (28):
Pop7 Nhp2 Rrp9 Gar1 Mphosph10 Rpp30 Rmrp Snu13 Rpp38 Rpp40 Dkc1 Rpp25l Rpp14 Pop1 Fbll1 Nolc1 Nop56 Pop5 Naf1 Nepro Rpp25 Ins2 Pop4 Lsm6 Fbl
Nop10 Nop58 2700062C07Rik

Exact source: GO:0005732
